Disease: oculocerebrorenal syndrome
Species: Homo sapiens
Database: Alliance of Genome Resources disease annotations
Description: A syndrome that has material basis in mutation in the OCRL gene on chromosome Xq26 and that is characterized by hydrophthalmia, cataract, mental retardation, vitamin D-resistant rickets, amino aciduria, and reduced ammonia production by the kidney.
Identifier: DOID:1056
Synonyms: cerebro oculo renal syndrome; cerebrooculorenal syndrome; Lowe Bickel syndrome; Lowe disease; Lowe oculocerebrorenal syndrome; Lowe syndrome
Parent terms: is a X-linked recessive disease; is a syndrome; is a renal tubular transport disease; is a Metabolic Brain Diseases, Inborn; is a Amino Acid Transport Disorders, Inborn; is a Multiple Abnormalities
Child terms with annotated genes: renal hypomagnesemia 5 with ocular involvement (1)
Evidence codes: IAGP association of genotype and phenotype; IEA electronic annotation

Associated genes (1):
- OCRL (OCRL inositol polyphosphate-5-phosphatase): implicated via orthology, IEA based on Ocrl (Mmu), ocrl (Dre) | implicated, IAGP

Further genes annotated to more specific terms (1):
CLDN19
